Color vision defect
Homo sapiens, DisGeNET, curated associations

UMLS: C0009398
Class: Disease or Syndrome

Associated genes (5):
- CNGA3 (cyclic nucleotide gated channel subunit alpha 3): score 0.43; CTD; 1 papers
- CNGB3 (cyclic nucleotide gated channel subunit beta 3): score 0.42; CTD; 1 papers
- GNAT2 (G protein subunit alpha transducin 2): score 0.41; CTD; 1 papers
- ATF6 (activating transcription factor 6): score 0.40; CTD; 1 papers
- PDE6H (phosphodiesterase 6H): score 0.30; CTD; 1 papers
